Gene set: gamma-tubulin complex
Species: Homo sapiens
Database: Harmonizome dataset COMPARTMENTS Curated Protein Localization Evidence Scores
Description: A multiprotein complex composed of gamma-tubulin and other non-tubulin proteins. Gamma-tubulin complexes are localized to microtubule organizing centers, and play an important role in the nucleation of microtubules. The number and complexity of non-tubulin proteins associated with these complexes varies between species. (Gene Ontology, GO_0000930)
Set type: cellular component
Association: protein-cellular component associations by integrating evidence from manual literature curation
Measurement: association by literature curation

Genes (12):
- TUBGCP6 (tubulin gamma complex component 6)
- MZT2B (mitotic spindle organizing protein 2B)
- TUBGCP5 (tubulin gamma complex component 5)
- BLOC1S2 (biogenesis of lysosomal organelles complex 1 subunit 2)
- CPAP (centrosome assembly and centriole elongation protein)
- TUBG1 (tubulin gamma 1)
- TUBGCP4 (tubulin gamma complex component 4)
- BRCA1 (BRCA1 DNA repair associated)
- MZT1 (mitotic spindle organizing protein 1)
- MZT2A (mitotic spindle organizing protein 2A)
- TOPORS (TOP1 binding arginine/serine rich protein, E3 ubiquitin ligase)
- TUBG2 (tubulin gamma 2)
